embryonic plasmatocyte differentiation (GO:0035164)
Drosophila melanogaster, FlyEnrichr library GO Biological Process GeneRIF Predicted zscore

Set type: genes predicted for the term from their co-expression with genes already linked to it

Genes (17):
CycY, brk, hpo, pzg, gro, Notum, p115, Git, Ced-12, pins, dap, lwr, Ino80, Btk, alpha-Cat, Ada3, kuz
